# NHLH2 (nescient helix-loop-helix 2)

Organism: Homo sapiens
Source: ChEA3 tissue library, osteoblast
Content: genes co-expressed with the factor in samples of this tissue

Co-expressed genes (300):
PNPT1, RPS3, HERC5, RPSA, CHEK2, ZNF620, DCAF12L1, RNF157, PPM1G, UCP2, CADM4, PPP1R16B, CCNB1, IFNLR1, INAVA, ARRB2, FBL, AURKA, DHFR, RPS6, DMBT1, BIRC5, TLX1, CDC20, UBE2S,
INPP5D, MAP3K9, ZYG11A, POLR3G, LCE1B, RPL7A, TK1, RBM38, SCN5A, OASL, DRAXIN, CYFIP2, CCNB2, FXYD2, LLGL2, RPL35, RPL14, ETV4, TMEM106C, RPL8, FSD1, AC010970.2, NDRG2, IFIT3, NPM1,
F11R, HMMR, SLAMF7, FDXR, AIF1L, CDC25C, SNRPB, REEP2, PHF19, PARPBP, AGBL5, B2M, TECR, RACK1, GLO1, PELP1, GAST, ATP5MC2, CD34, TIPE1, SLC25A10, MGME1, MRPS18B, UBL7, PM20D2,
TMSB10, ISG15, VRK1, CEP76, BTF3, H1-0, PCNA, RPS3A, CCT4, RPS10, CUEDC2, FAM163A, RBPMS2, SLC25A5, NDC80, LAS1L, EEF1A1, KIF5A, RPS7, TRUB2, RPL36, IFIT1, IFIT2, TFAM, RPL5,
EXOSC2, CDT1, KNSTRN, PAAF1, PSME1, IDH3B, FOXRED1, PIH1D1, SHF, PLEKHB1, ABCG1, RPA2, NOP9, ABI3, C12orf43, EEF1G, HDAC3, RND2, RFC5, AHCY, SPRYD4, TYMS, SLC50A1, RANBP1, POC1A,
GINS4, DCTPP1, RPL19, RPL13, SHMT1, COPS3, MRPL38, C19orf48P, HNRNPC, RPL9, RPS6KA1, UTP18, STOML2, DYNC2I2, CLDN5, KIAA1958, FN3KRP, RPS16, SPINT1, POLR2D, AURKB, ORC6, PLAAT4, PAF1, CENPH,
SUV39H2, MRPL2, PSMB6, ASF1B, PLSCR1, NOSIP, PAFAH1B3, CDKN2A, LAMC3, OLA1, PRDX2, LDHB, CPSF3, COMMD4, CCHCR1, RPS11, LSM2, DRG1, RNASEH2A, GMPS, CWF19L1, MYO5C, NAXE, NUP210, CHCHD2,
DTYMK, CAMK1, RNF5, RPL35A, BABAM1, GGA2, COX5A, RPL29, RAE1, DCTN3, RFC2, RBBP7, ACAT2, FAAP24, RAD51AP1, SUCLG1, BDH1, PSMB3, CKS1B, SEMA6B, NDUFA9, RP11-465B22.3, UBE2C, TTK, CAPG,
CTNNBL1, MSH2, RPL15, RPL24, NUBP2, C1QBP, DENND1C, KIF5C, PSMB9, PSMB8, MRPL45, FMNL1, DRG2, UCK1, RSAD2, B3GNT3, WRAP53, FA2H, MAD2L1, MRPS15, RUVBL1, PRR19, LPAR3, MFSD6L, CIDEA,
GET3, NABP2, CYB5B, HSD17B7P2, CASR, IFI44, ERH, GAPDH, PTMA, CENPV, DNAJC8, CSNK2B, RTF2, CEACAM1, MRPL21, RPLP0, POLR2J4, ATP5F1C, RPL18, PSMC5, DBF4B, SUPT4H1, FAM241B, CENPI, PRR13,
AK7, PSMC3, STMN1, RPS5, KLHDC4, RPL27, PSMA6, SLC37A4, UBD, RPUSD3, PRKAB1, LIN52, ALKBH1, ASRGL1, LSM4, XTBD1, NOP56, ECT2, MRPS34, MACROD1, EEF1B2, CIB2, MRPL11, BCL6B, PHB1,
IFI35, TIMCC, PHB2, HMGN2, NLRP3, HPRT1, RSL1D1, MTFP1, ESCO2, PARL, ALDH7A1, ECHS1, GLRX3, GAMT, OAZ2, KIF18A, PIN1, LGALS1, RPL23AP42, MRPS9, NUDT5, MRPL28, GTF3C5, PDE6G, NELFCD
